Organism: Mus musculus
Source: Alliance of Genome Resources disease annotations
Evidence codes: IEA electronic annotation

Associated genes (1):
- Mpdu1 (mannose-P-dolichol utilization defect 1): implicated via orthology, IEA based on MPDU1 (Hsa)

Disease: congenital disorder of glycosylation If
A congenital disorder of glycosylation I that is characterized by psychomotor delay, seizures, failure to thrive, and cutaneous and ocular anomalies and has material basis in homozygous or compound heterozygous mutation in the MPDU1 gene on chromosome 17p13.
Identifier: DOID:0080558
Synonyms: CDG1F; CDG If; CDGIf; congenital disorder of glycosylation 1f; congenital disorder of glycosylation type 1F; congenital disorder of glycosylation, type IF
Parent terms: is a congenital disorder of glycosylation type I; is a autosomal recessive disease
